Organism: Homo sapiens
Source: Harmonizome dataset DGIdb Drug Targets 2026
Set type: drug
Association: protein-drug associations by data aggregation and curation
Measurement: association by data aggregation

Genes (64):
NCF2, FOSL1, DES, APRT, EEF1A1, DEFB4A, VAMP2, PTPRZ1, ITGAX, SMAD7, VAV1, CSPG4, VCAM1, ACP5, MIF, SLC16A1, MYB, MARCKSL1, CD5, ICAM3, SLC1A1, PLD1, CAST, ADM, PLAUR,
CD28, DIABLO, CXCL2, ITGB2, IGFBP1, ITGAL, IL15, TBXAS1, NPPC, SPP1, SFTPA1, NOP2, PLA2G2A, PSEN1, FOS, CTLA4, NTF3, BRD2, E2F1, ANXA1, PRKAA1, FCGR3B, PTK2, NRG1, PLG,
IL1B, FCGR3A, BDNF, GRIN2C, BIRC5, PRL, MYC, CXCL8, RET, TNF, MAPK14, NRAS, PIK3CG, NFE2L2

Gene list: TETRADECANOYLPHORBOL ACETATE
Link: https://dgidb.org/results?searchType=drug&searchTerms=TETRADECANOYLPHORBOL ACETATE
